Transcription factor: ATF7IP (activating transcription factor 7 interacting protein)
Organism: Homo sapiens
Source: TFLink, small- and large-scale evidence (part 1 of 2)

Targets (4130):
AACS, AADACL3, AAR2, AARD, AARS2, AARSD1, AASDH, AASDHPPT, AATF, ABCA10, ABCA3, ABCA5, ABCA6, ABCA7, ABCA9, ABCB1, ABCC1, ABCD3, ABCF1, ABHD1, ABHD13, ABHD14A, ABHD16A, ABHD17B, ABHD2,
ABL1, ABR, ABRAXAS2, ABT1, ACACB, ACAD8, ACADM, ACAP1, ACBD3, ACBD4, ACBD6, ACIN1, ACKR4, ACOT13, ACOT2, ACOX1, ACP1, ACP2, ACP5, ACP6, ACSBG1, ACSL3, ACSL4, ACSS1, ACSS2,
ACTL6A, ACTN1, ACTR3B, ACTR3C, ACTR6, ACYP2, ADAM15, ADAM22, ADAM9, ADAMTS3, ADAMTS4, ADAMTS9, ADAMTSL4, ADAMTSL5, ADAP1, ADAP2, ADAR, ADAT1, ADAT3, ADCK1, ADCK5, ADCY1, ADCY4, ADD3, ADGRA3,
ADGRB1, ADGRB2, ADGRF1, ADIG, ADIPOR2, ADISSP, ADK, ADORA1, ADPRM, ADSL, ADTRP, AEBP2, AFAP1, AFTPH, AGA, AGAP3, AGBL2, AGBL5, AGFG1, AGGF1, AGMO, AGPAT5, AHCTF1, AHCY, AHCYL2,
AHNAK, AHSA2P, AIDA, AIRIM, AK2, AKAP11, AKAP3, AKAP8L, AKAP9, AKIP1, AKR1B1, AKR1D1, AKT1S1, AKT3, ALAD, ALCAM, ALDH1A2, ALDH3A1, ALDOA, ALG10, ALG10B, ALG8, ALKBH2, ALKBH3, ALKBH8,
ALPK1, ALYREF, AMACR, AMBP, AMBRA1, AMDHD1, AMN1, AMPD3, AMZ1, ANAPC1, ANAPC13, ANAPC2, ANAPC5, ANAPC7, ANG, ANGPTL1, ANGPTL6, ANK1, ANK3, ANKDD1A, ANKFY1, ANKRD13C, ANKRD13C-DT, ANKRD17, ANKRD23,
ANKRD27, ANKRD44, ANKRD46, ANKRD54, ANKS1B, ANKUB1, ANKZF1, ANLN, ANO1, ANO7, ANXA1, ANXA2R, ANXA3, AOC1, AOX1, AP1S1, AP1S2, AP2B1, AP2S1, AP3B1, AP3M2, AP3S1, AP3S2, AP4B1, AP5S1,
AP5Z1, APBA2, APBA3, APBB2, APBB3, APEH, APH1A, APMAP, APOBEC3B, APOL6, APP, APTX, AQP1, AQR, ARAP1, ARF1, ARF4, ARFGAP1, ARFGEF1, ARFRP1, ARG2, ARGLU1, ARHGAP15, ARHGAP25, ARHGAP33,
ARHGAP40, ARHGAP45, ARHGAP5, ARHGAP9, ARHGEF1, ARHGEF10, ARHGEF2, ARHGEF3, ARHGEF39, ARHGEF40, ARHGEF6, ARHGEF7, ARID1A, ARID3A, ARID3B, ARID4B, ARID5B, ARL14EP, ARL15, ARL2, ARL2-SNX15, ARL4A, ARL4C, ARL5A, ARL5B,
ARL6, ARL6IP1, ARL8A, ARMC1, ARMC5, ARMC7, ARMCX4, ARPC1A, ARPC3, ARPC4, ARPC4-TTLL3, ARPC5, ARPP21, ARRDC4, ARSK, ART3, ASAP3, ASB1, ASB4, ASB9, ASCC1, ASDURF, ASF1B, ASH1L, ASIC1,
ASNS, ASNSD1, ASPA, ASPH, ASPM, ASPSCR1, ASXL1, ASXL2, ATAD2, ATF2, ATF3, ATF6B, ATF7IP, ATG101, ATG12, ATG13, ATG16L1, ATG2A, ATG4B, ATG5, ATG9A, ATIC, ATM, ATOH8, ATOX1,
ATP13A4, ATP1A4, ATP2C2, ATP5F1B, ATP5MC2, ATP5ME, ATP5MF, ATP5MF-PTCD1, ATP5PB, ATP5PD, ATP5PF, ATP5PO, ATP6V0A1, ATP6V0E1, ATP6V0E2, ATP6V1D, ATP6V1G1, ATP6V1G2, ATP6V1G2-DDX39B, ATP6V1H, ATP7A, ATPAF2, ATR, ATRN, ATRNL1,
ATXN3, ATXN7L2, ATXN7L3B, AUNIP, AURKA, AURKAIP1, AURKB, AUTS2, AXDND1, AZI2, AZIN1, B2M, B3GALNT1, B3GNT5, B4GALNT3, B4GALT4, B4GALT5, B4GAT1, B9D1, BABAM1, BACE1, BAG3, BAG6, BAHCC1, BAK1,
BANP, BAZ2A, BAZ2B, BBC3, BBS1, BBS12, BBS7, BBS9, BCAR3, BCAS3, BCAS4, BCAT1, BCKDHB, BCL2A1, BCL2L12, BCL9L, BCLAF1, BCO2, BECN1, BEST1, BET1, BHLHE22, BIN3, BIRC3, BIRC5,
BKGD, BLCAP, BLOC1S5, BLOC1S5-TXNDC5, BMAL1, BMERB1, BMP6, BMS1, BNC2, BOC, BOD1, BOLA1, BORA, BPGM, BPHL, BPIFB4, BPNT1, BPTF, BRCA1, BRD4, BRF2, BRI3, BRINP2, BRINP3, BROX,
BRPF3, BRWD3, BSCL2, BSDC1, BSG, BST2, BTBD10, BTBD16, BTBD19, BTBD3, BTBD7, BTF3L4, BTG1, BTN3A2, BTRC, BUB3, BUD13, BUD23, BUD31, BZW2, C10orf90, C11orf91, C11orf97, C11orf98, C12orf76,
C14orf119, C14orf39, C15orf40, C16orf46, C16orf95, C17orf100, C18orf32, C19orf12, C19orf25, C19orf38, C19orf47, C1D, C1GALT1, C1orf105, C1orf35, C1orf52, C1orf56, C1orf74, C1QTNF1, C1QTNF4, C1QTNF6, C1S, C22orf46P, C2CD2L, C2CD3,
C2orf15, C2orf68, C4orf46, C5, C6orf141, C6orf47, C6orf62, C6orf89, C7orf57, C8orf33, C8orf48, C8orf58, C9orf40, C9orf72, C9orf85, CA11, CA13, CA14, CAB39, CAB39L, CABIN1, CACNA1A, CACNA1C, CACNA2D4, CACNB3,
CACTIN, CACUL1, CACYBP, CAD, CADM1, CADPS2, CALB1, CALCOCO1, CALCOCO2, CALD1, CALM1, CALM2, CALM3, CALR3, CALU, CAMK2G, CAMKK1, CAMLG, CAMTA1, CAMTA2, CAND1, CANT1, CAP1, CAPG, CAPN2,
CAPN8, CAPRIN2, CAPS, CAPS2, CARD14, CARD18, CARD8, CARMIL1, CARNS1, CARS2, CASC3, CASP10, CASP2, CASP9, CASS4, CATIP, CATSPERD, CATSPERE, CAV1, CBLB, CBR1, CBX3, CBY1, CCAR1, CCAR2,
CCDC107, CCDC116, CCDC121, CCDC126, CCDC136, CCDC14, CCDC148, CCDC159, CCDC163, CCDC171, CCDC181, CCDC184, CCDC191, CCDC25, CCDC43, CCDC47, CCDC59, CCDC7, CCDC83, CCDC9, CCDC90B, CCDC91, CCDC93, CCL11, CCL19,
CCM2, CCN3, CCNA2, CCNB1, CCNB1IP1, CCNC, CCNG1, CCNG2, CCNH, CCNI, CCNJL, CCNK, CCNL2, CCNT1, CCNT2, CCP110, CCPG1, CCR10, CCS, CCT2, CCT3, CCT6A, CCT7, CCT8, CCZ1B,
CD109, CD163L1, CD22, CD276, CD2AP, CD320, CD34, CD44, CD46, CD55, CD59, CD63, CD68, CD96, CDC16, CDC25B, CDC25C, CDC42SE1, CDC50A, CDC5L, CDC6, CDC7, CDC73, CDCA5, CDCA7L,
CDCA8, CDHR4, CDIP1, CDIPT, CDK12, CDK13, CDK2AP2, CDK4, CDK5, CDK5RAP1, CDK5RAP2, CDK6, CDK9, CDKAL1, CDKN1A, CDKN1B, CDKN2A, CDR2, CDR2L, CEACAM1, CEACAM19, CEBPZ, CELF1, CENATAC, CENPA,
CENPC, CENPM, CENPP, CENPQ, CENPU, CEP104, CEP126, CEP131, CEP170, CEP250, CEP290, CEP295, CEP350, CEP44, CEP57, CEP57L1, CEP63, CEP97, CERCAM, CERT1, CES1, CFAP20, CFAP36, CFAP57, CFAP61,
CFAP68, CFAP69, CFAP73, CFAP96, CFDP1, CFL1, CHAMP1, CHCHD3, CHCT1, CHD2, CHD6, CHFR, CHKB, CHLSN, CHMP3, CHMP7, CHN1, CHN2, CHPF, CHRAC1, CHRM3, CHRNA1, CHRNA6, CHST11, CHST7,
CHSY1, CHTOP, CHUK, CIC, CIITA, CIP2A, CIRBP, CIRSR, CIT, CKAP5, CLASP1, CLASP2, CLCN2, CLCN7, CLDN12, CLDN15, CLDN24, CLEC16A, CLIP1, CLIP4, CLLU1, CLMN, CLMP, CLN5, CLNS1A,
CLOCK, CLP1, CLPTM1, CLSTN3, CLTC, CLVS1, CMAS, CMC2, CMIP, CMSS1, CMTR2, CNIH1, CNIH3, CNN3, CNOT1, CNOT2, CNPY2, CNST, CNTD1, CNTLN, CNTN2, CNTNAP2, CNTRL, COA1, COA3,
COA6, COA7, COG1, COG3, COG4, COG7, COL11A1, COL11A2, COL12A1, COL13A1, COL16A1, COL19A1, COL1A1, COL22A1, COL4A2, COL9A3, COMMD3, COMMD3-BMI1, COMMD6, COMMD8, COP1, COPA, COPB2, COPG2, COPRS,
COPS4, COPS7A, COPS8, COQ10A, COQ3, COQ4, COQ8A, COQ8B, CORO1C, CORO7, CORO7-PAM16, COX11, COX14, COX16, COX18, COX19, COX5B, COX6A1, COX6C, COX7A2, COX7A2L, COX7B, CPA4, CPA5, CPB1,
CPED1, CPS1, CPSF2, CPSF3, CPT2, CPXM1, CR1, CRADD, CRAT, CREB1, CREB3, CREB3L2, CREB5, CREBBP, CRHR1, CRISPLD1, CRLF3, CRNKL1, CROT, CRTAM, CRY1, CRYAB, CRYZ, CRYZL1, CSAD,
CSDE1, CSF1, CSF3R, CSKMT, CSMD1, CSNK1D, CSNK1E, CSNK1G3, CSNK2A2, CSNK2B, CSRNP3, CST5, CSTF1, CSTF2T, CSTF3, CSTPP1, CTDNEP1, CTDSP2, CTDSPL2, CTHRC1, CTIF, CTLA4, CTNNAL1, CTNNB1, CTNND1,
CTPS1, CTR9, CTSA, CTSB, CTSC, CTSK, CTTNBP2, CTTNBP2NL, CTU1, CUEDC1, CUEDC2, CUL3, CUL4A, CUL4B, CUL5, CUL7, CUL9, CUX1, CWC25, CWC27, CYB561A3, CYB5B, CYB5D1, CYB5R2, CYB5R3,
CYBC1, CYCS, CYFIP1, CYGB, CYP1B1, CYP2E1, CYP3A5, CYP4V2, CYP51A1, CYREN, CYTH1, CYTH2, CYTH3, CYTIP, DAAM1, DAAM2, DAB2IP, DACT3, DAD1, DAGLB, DARS1, DARS2, DBF4, DBF4B, DBNDD1,
DCAF13, DCAF5, DCAF7, DCAF8, DCBLD2, DCK, DCLK1, DCLRE1B, DCLRE1C, DCP1A, DCP1B, DCPH1, DCSTAMP, DCTN3, DCTN4, DCTN5, DCTPP1, DCUN1D3, DCUN1D4, DCUN1D5, DDB1, DDHD2, DDIAS, DDR1, DDR2,
DDX1, DDX10, DDX17, DDX18, DDX23, DDX25, DDX27, DDX28, DDX42, DDX46, DDX50, DDX51, DDX55, DDX56, DDX6, DEF6, DEFB124, DENND1A, DENND2A, DENND2B, DENND3, DENR, DEPDC4, DEPDC5, DEPTOR,
DESI2, DEUP1, DGKA, DGKB, DGKG, DGKZ, DGLUCY, DGUOK, DHCR7, DHDDS, DHDH, DHPS, DHRS12, DHRS4, DHTKD1, DHX16, DHX33, DHX34, DHX35, DHX36, DHX40, DHX8, DHX9, DIABLO, DIAPH1,
DIDO1, DIMT1, DISC1, DIXDC1, DKC1, DKK3, DKKL1, DLC1, DLEC1, DLG4, DMAC1, DMAC2, DMAC2L, DMPK, DMRT2, DMRTA2, DMRTC2, DMTF1, DMWD, DMXL1, DNAAF5, DNAH11, DNAH14, DNAH2, DNAH6,
DNAH8, DNAH9, DNAI1, DNAI2, DNAI7, DNAJA3, DNAJB1, DNAJB13, DNAJB4, DNAJB5, DNAJB9, DNAJC1, DNAJC13, DNAJC14, DNAJC16, DNAJC17, DNAJC2, DNAJC27, DNAJC7, DNAL4, DNASE2, DNHD1, DNMT1, DNTTIP2, DOCK2,
DOCK4, DOHH, DOK1, DONSON, DORIP1, DPAGT1, DPH1, DPP9, DPY19L3, DPY19L4, DRC4, DRC8, DRG2, DRICH1, DSCC1, DSP, DSTYK, DTL, DTX1, DTX3L, DUS2, DUSP12, DUSP14, DUSP16, DUSP23,
DUSP26, DUSP4, DUSP7, DVL2, DVL3, DYNC1I1, DYNC2H1, DYNLL1, DYNLT4, DYRK3, DZIP3, EAF1, EAF2, EARS2, EBAG9, EBNA1BP2, EBP, ECH1, ECI2, EDARADD, EDDM13, EDEM2, EDEM3, EDN1, EDNRB,
EDRF1, EEF1A1, EEF1D, EEF2, EEF2K, EEIG1, EEIG2, EEPD1, EFCAB11, EFHB, EFHC1, EGFLAM, EHBP1, EHHADH, EHMT1, EIF1, EIF1B, EIF2A, EIF2AK3, EIF2B2, EIF2B3, EIF2B5, EIF2S1, EIF3B, EIF3D,
EIF3E, EIF3F, EIF3G, EIF3H, EIF3J, EIF3M, EIF4A1, EIF4E2, EIF4H, EIF5A, EIF5B, EIPR1, ELAPOR1, ELAVL2, ELF1, ELK3, ELK4, ELMOD3, ELOC, ELOF1, ELOVL5, ELP2, ELP3, ELP5, EMC2,
EMC7, EMILIN1, EML2, EML4, EMP1, EMP3, EMSY, EN2, ENDOG, ENDOV, ENG, ENGASE, ENO3, ENOSF1, ENPP2, ENSA, ENTPD6, ENTREP3, ENY2, EP300, EPB41L1, EPB41L5, EPC1, EPCAM, EPGN,
EPHA3, EPHA4, EPHA5, EPHA7, EPHX4, EPM2AIP1, EPRS1, EPS8, EPS8L1, ERAP2, ERBB3, ERBIN, ERC1, ERCC1, ERCC6L2, ERG, ERGIC2, ERI2, ERICH6, ERLIN1, ERLIN2, ERLN, ERMN, ERVFRD-1, ERVK3-1,
ESCO2, ESD, ESF1, ESR2, ESS2, ETFA, ETFDH, ETFRF1, ETHE1, ETNK1, ETS2, ETV1, ETV4, ETV5, EVA1C, EWSR1, EXO1, EXOC1, EXOC4, EXOSC10, EXOSC3, EXOSC6, EXOSC9, EYA1, EYA3,
EZH1, F11R, F2RL2, FAAH, FAAP100, FADS1, FADS2, FAM111A, FAM117A, FAM117B, FAM120AOS, FAM131B, FAM133B, FAM135A, FAM135B, FAM13A, FAM156A, FAM161A, FAM168A, FAM177A1, FAM182B, FAM185A, FAM20C, FAM219A, FAM220A,
FAM222B, FAM227A, FAM228B, FAM3A, FAM47E, FAM53C, FAM76B, FAM78B, FAM8A1, FANCA, FANCC, FARP1, FARP2, FARS2, FASTKD4, FBXL12, FBXL15, FBXL18, FBXL5, FBXL6, FBXO17, FBXO28, FBXO3, FBXO32, FBXO34,
FBXO4, FBXW7, FCGRT, FCHSD2, FCMR, FDFT1, FDXACB1, FEM1A, FEM1B, FEM1C, FER, FERMT2, FES, FEZ1, FEZF2, FGD4, FGF1, FGF22, FGFR1OP2, FH, FHIP2B, FHIT, FHOD3, FIBP, FIRRM,
FKBP10, FKBP2, FKBP4, FKBPL, FLI1, FLII, FLOT1, FLRT3, FLYWCH2, FMC1, FMNL3, FMO4, FNDC3A, FNIP1, FNTA, FOSB, FOSL2, FOXD1, FOXL2, FOXL2NB, FOXN2, FOXN3, FOXP2, FPGS, FREM2,
FRMD3, FSAF1, FSD1, FSD1L, FTH1, FUBP1, FUT4, FUT8, FXN, FXYD1, FXYD5, FYN, FYRD1, FZD1, FZD2, G3BP1, G3BP2, G6PC3, GAB2, GABBR2, GABPA, GABPB1, GABPB2, GAL3ST4, GALM,
GALNT11, GALNT12, GALNT2, GALT, GANC, GAPDH, GARS1, GART, GAS2, GAS2L3, GAS7, GATA2, GATAD1, GATAD2A, GATAD2B, GBA1, GBA2, GCC2, GCDH, GCLC, GCNT2, GDF15, GDF5-AS1, GDF9, GDI2,
GEM, GEMIN7, GEMIN8, GET1, GET3, GET4, GFAP, GFI1B, GGCT, GGPS1, GGT7, GHITM, GID4, GIMAP5, GIN1, GINS3, GINS4, GIPC2, GK5, GLB1L2, GLCCI1, GLI1, GLI4, GLIPR1L2, GLIS1,
GLMP, GLRX, GLUD1, GLUD2, GLUL, GLYCTK, GM2A, GMDS, GMEB1, GMPS, GNA12, GNA13, GNAI2, GNE, GNG11, GNG2, GNG3, GNG4, GNL3L, GNPAT, GNS, GOLGA8B, GOLIM4, GOLM1, GOLM2,
GOLT1B, GOPC, GORAB, GORASP2, GOSR1, GOSR2, GOT1, GPA33, GPAA1, GPANK1, GPBP1, GPBP1L1, GPC2, GPER1, GPHN, GPKOW, GPM6B, GPN1, GPNMB, GPR108, GPR146, GPR160, GPR176, GPR180, GPR19,
GPR20, GPR21, GPR37, GPR85, GPRASP3, GPRC5A, GPRC5B, GPS2, GPX8, GRAMD1A, GRAMD2B, GRAMD4, GRB10, GRB2, GRIA4, GRID2, GRIN3A, GRK4, GRM8, GRN, GRPEL1, GRPR, GRWD1, GSAP, GSDMC,
GSDMD, GSDME, GSK3A, GSK3B, GSN, GSPT2, GSR, GSTK1, GSX1, GSX2, GTF2A1, GTF2B, GTF2E2, GTF2F1, GTF2H1, GTF2H4, GTF2I, GTF2IRD1, GTF3C1, GTPBP2, GTSE1, GUK1, GULP1, GVQW3, H1-3,
H2AC11, H2AC12, H2AC14, H2AC21, H2AC25, H2AC4, H2AC7, H2AZ2, H2BC11, H2BC12, H2BC14, H2BC15, H2BC17, H2BC26, H2BC4, H2BC9, H3-3A, H3C1, H4C1, HABP4, HACL2, HARS1, HARS2, HASPIN, HAUS3,
HBP1, HCFC1, HCFC1R1, HCFC2, HCN3, HCRTR1, HDAC1, HDAC10, HDAC5, HDAC9, HDGF, HDGFL2, HEATR1, HEATR5B, HECW1, HELB, HELLS, HELQ, HEMK1, HEMK2, HEXA, HEXB, HEXD, HFE, HIBADH,
HIF1A, HILPDA, HINFP, HINT2, HLA-C, HLA-DMA, HLA-DOA, HLA-DRA, HLTF, HLX, HM13, HMBOX1, HMCN1, HMGA1, HMGB1, HMGN3, HMGN4, HMOX2, HNMT, HNRNPC, HNRNPD, HNRNPF, HNRNPR, HNRNPU, HNRNPUL1,
HNRNPUL2, HNRNPUL2-BSCL2, HOMER2, HOXA1, HOXA10, HOXA5, HOXA9, HOXB8, HOXC10, HOXC13, HOXD4, HP1BP3, HPD, HPDL, HPS4, HPS5, HS2ST1, HS3ST3A1, HSD17B12, HSD17B4, HSDL2, HSP90AA1, HSP90AB1, HSP90B1, HSPA1A,
HSPA1B, HSPA4, HSPA5, HSPA6, HSPA8, HSPA9, HSPB1, HSPBAP1, HSPD1, HSPE1, HSPE1-MOB4, HTATIP2, HTD2, HTR2A, HTR5A, HTT, HUS1, HUWE1, HVCN1, HYAL3, HYCC1, HYI, HYKK, HYLS1, HYOU1,
IARS1, IBTK, ICAM5, ICE1, ICE2, IDH3B, IDI1, IER2, IER3, IER5, IFI16, IFI27, IFI6, IFT27, IFT38, IFT46, IFT70A, IFT74, IFT80, IFTAP, IGF2BP2, IGF2BP3, IGFALS, IGFBP3, IGFBP7,
IGFLR1, IGSF5, IKBIP, IKBKB, IKBKE, IKZF3, IL10, IL16, IL1RAP, IL23A, IL3, IL34, IL4I1, IL6R, ILF3, ILK, ILKAP, IMMP2L, IMMT, IMP3, IMPA1, INCENP, ING3, INHBA, INHBE,
INIP, INO80B, INO80B-WBP1, INPP5B, INPP5F, INSIG1, INTS1, INTS10, INTS13, INTS14, INTS2, INTS4, INTS5, INTS6, INTS7, INTS8, INTS9, INVS, IP6K1, IPO11, IPO4, IPO7, IPO8, IPPK, IQCB1,
IQCE, IQCN, IQUB, IRAK4, IREB2, IRF2, IRF2BP2, IRF9, IRS2, ISG20L2, ISY1, ISYNA1, ITCH, ITGA1, ITGA6, ITGA9, ITGAE, ITGB1, ITGB1BP1, ITGB5, ITGB6, ITGB8, ITLN2, ITPR1, ITPRID1,
ITPRIPL2, ITSN1, IVNS1ABP, JADE1, JAG1, JAK2, JAKMIP2, JAZF1, JCAD, JMJD1C, JMJD4, JOSD2, JPT1, JPT2, JTB, JUN, KALRN, KANK1, KANSL1, KANSL1L, KAT5, KAT6B, KATNBL1, KATNIP, KBTBD2,
KBTBD3, KBTBD6, KBTBD7, KCNC2, KCNE4, KCNF1, KCNH4, KCNJ13, KCNJ15, KCNJ2, KCNK1, KCNK5, KCNN4, KCNQ2, KCNQ3, KCTD1, KCTD11, KCTD2, KCTD20, KCTD7, KDELR1, KDM2B, KDM3A, KDM3B, KDM4A,
KDM4C, KDM5A, KDM5B, KDM8, KHDC4, KHDRBS1, KHDRBS3, KIAA0513, KIAA0586, KIAA0753, KIAA0930, KIAA1217, KIAA1549, KIAA1671, KIAA1755, KIDINS220, KIF11, KIF27, KIF6, KIFAP3, KIRREL3, KLB, KLC1, KLC2, KLF13,
KLF14, KLF7, KLHDC10, KLHL12, KLHL20, KLHL3, KMT2C, KMT5A, KMT5C, KNSTRN, KNTC1, KPNA4, KPNA7, KPNB1, KRABD4, KRABD5, KRAS, KRI1, KRR1, KRT15, KRT18, KRT8, KRT80, KRTAP21-3, KRTAP4-5,
KSR1, KXD1, KYAT3, L3MBTL1, L3MBTL2, LACTB2, LAMB2, LAMB3, LAMB4, LAMP1, LAMP2, LAMTOR1, LANCL1, LAP3, LAPTM4B, LARP1, LARP4, LARS1, LASP1, LASP1NB, LCA5L, LCORL, LDAF1, LDHA, LDHB,
LDLRAD4, LEKR1, LEMD2, LETM2, LETMD1, LFNG, LGI2, LHX3, LHX6, LIFR, LIG3, LIMA1, LIMCH1, LIMS1, LINC03041, LIPE, LIPG, LLPH, LMAN2L, LMBR1, LMBR1L, LMNA, LMO4, LMO7, LNP1,
LNPK, LONP1, LONRF2, LOXL3, LOXL4, LPAR1, LPIN1, LPIN2, LPIN3, LPXN, LRFN3, LRIF1, LRIG2, LRIG3, LRP12, LRP5L, LRP6, LRPPRC, LRRC10B, LRRC17, LRRC28, LRRC46, LRRC58, LRRC75B, LRSAM1,
LSAMP, LSM10, LSM8, LSMEM1, LTBP1, LTBP4, LTBR, LUC7L2, LUC7L3, LY6E, LY6G5B, LY6K, LYLDT1, LYNX1, LYPD4, LYPD5, LYPLA2, LYRM1, LYSET, LYSMD1, LYST, LYZL1, LZTFL1, LZTR1, LZTS2,
MAB21L3, MACF1, MAD1L1, MAD2L1BP, MADD, MAF, MAF1, MAFK, MAG, MAGED1, MAGOH, MAGOHB, MALSU1, MAML2, MAMSTR, MAN1A2, MAN2B1, MAN2C1, MANBAL, MANF, MANSC1, MAP1LC3B2, MAP3K11, MAP3K13, MAP3K7,
MAP3K7CL, MAP4K4, MAP7D1, MAPDA, MAPK1, MAPK14, MAPK1IP1L, MAPK6, MAPK7, MAPK8IP3, MAPKAP1, MAPKAPK5, MAPRE2, MARK4, MASP2, MAST2, MAT2A, MAT2B, MATR3, MAX, MB, MBD2, MBD5, MBIP, MBNL1,
MBNL2, MBOAT7, MC1R, MCC, MCCC1, MCCD1, MCFD2, MCL1, MCM4, MCM8, MCMBP, MCMDC2, MCOLN1, MCPH1, MCRS1, MCTS1, MDC1, MDH2, MDM2, MDP1, MECOM, MED1, MED14, MED17, MED18,
MED21, MED24, MED28, MED29, MED31, MED4, MED8, MEF2C, MEGF11, MEGF8, MEIS1, MEOX2, MEPCE, MERTK, MESD, MEST, MET, METAP1, METRN, METRNL, METTL1, METTL14, METTL15, METTL16, METTL18,
METTL25, METTL25B, METTL27, METTL2B, METTL3, METTL9, MEX3D, MFAP3L, MFF, MFN1, MFN2, MFSD1, MFSD11, MFSD12, MGA, MGP, MGRN1, MGST2, MGST3, MIA, MIA3, MICAL2, MICAL3, MICALL1, MICALL2,
MICU2, MID1IP1, MIDN, MIEF1, MIF4GD, MIGA1, MIR9-1HG, MITD1, MKKS, MKLN1, MKRN1, MKRN3, MKS1, MLH1, MLX, MLYCD, MMP16, MMP20, MMS22L, MMUT, MNT, MOGS, MOK, MORC2, MORF4L2,
MORN5, MOSPD1, MOSPD3, MPDZ, MPHOSPH6, MPI, MPV17, MPZ, MR1, MRFAP1, MRFAP1L1, MRM2, MROH6, MROH8, MRPL1, MRPL10, MRPL13, MRPL15, MRPL16, MRPL20, MRPL3, MRPL30, MRPL33, MRPL35, MRPL38,
MRPL39, MRPL44, MRPL47, MRPL48, MRPL51, MRPL52, MRPL54, MRPL58, MRPL9, MRPS12, MRPS14, MRPS15, MRPS17, MRPS18B, MRPS18C, MRPS2, MRPS23, MRPS24, MRPS31, MRPS33, MRPS5, MRPS9, MRRF, MRTFA, MS4A6E,
MSC, MSL2, MSMB, MST1, MT-CYB, MT1X, MTA2, MTAP, MTBP, MTERF1, MTERF2, MTFR1, MTHFD2L, MTHFSD, MTIF2, MTMR11, MTMR4, MTMR9, MTPN, MTRNR2L3, MTSS1, MUC12, MUS81, MVB12A, MVK,
MX1, MXRA7, MYCN, MYD88, MYH14, MYL10, MYL12A, MYL6, MYLK, MYLK3, MYO15B, MYO16, MYO19, MYO1B, MYO7A, MYO9A, MYOM2, MYPN, MYRFL, MZF1, MZT1, MZT2A, N4BP2L1, NAA35, NAA38
